# negative regulation of endothelial cell migration

Organism: Gallus gallus
Source: Gene Ontology annotations
Aspect: biological process
Evidence codes: IEA electronic annotation

Any process that decreases the rate, frequency, or extent of the orderly movement of an endothelial cell into the extracellular matrix to form an endothelium.

Genes annotated directly: involved in, IEA (10):
A0A8V0XYT9, A0A8V0ZCF9, BMP10, DAB2IP, DLL4, DNAJA4, KRIT1, SLIT2, STC1, THBS1

Further genes annotated to more specific terms (16):
ATP2B4, TBXA2R, JUP, CARD10, ITGB1BP1, MEF2C, ANGPT2, ANGPT4, NOTCH1, VASH1, MEOX2, SPRED1, A0A8V0YHD2, RGCC, PDCD10, MMRN2

Identifier: GO:0010596
Parent terms: is a regulation of endothelial cell migration; is a negative regulation of cell migration
Regulates: negatively regulates endothelial cell migration
Child terms with annotated genes: negative regulation of blood vessel endothelial cell migration (18); negative regulation of endothelial cell chemotaxis (1)
